positive regulation of excitatory synapse assembly
Rattus norvegicus, Gene Ontology annotations

Any process that activates or increases the frequency, rate or extent of excitatory synapse assembly.

Identifier: GO:1904891
Synonyms: positive regulation of excitatory synapse formation; up regulation of excitatory synapse assembly; up regulation of excitatory synapse formation; up-regulation of excitatory synapse assembly; up-regulation of excitatory synapse formation; upregulation of excitatory synapse assembly
Parent terms: is a positive regulation of synapse assembly; is a regulation of excitatory synapse assembly
Regulates: positively regulates excitatory synapse assembly
Aspect: biological process
Evidence codes: IBA biological aspect of ancestor; IEA electronic annotation; ISO sequence orthology; ISS sequence or structural similarity

Genes annotated directly (3):
- Sema4a (semaphorin 4A): involved in, IEA; ISO
- Wnt7a (Wnt family member 7A): involved in, IEA; ISO
- Vstm5 (V-set and transmembrane domain containing 5): involved in, ISS; IBA; ISO
